Organism: Bos taurus
Source: Gene Ontology annotations
Aspect: biological process
Evidence codes: IEA electronic annotation

Genes annotated directly (1):
- MYOCD (myocardin): involved in, IEA

GO term: urinary bladder development
The process whose specific outcome is the progression of the urinary bladder over time, from its formation to the mature structure. The urinary bladder is an elastic, muscular sac situated in the anterior part of the pelvic cavity in which urine collects before excretion.
Identifier: GO:0060157
Parent terms: is a animal organ development; part of renal system development
